impaired stratum corneum desquamation
Mus musculus, Mouse Genome Informatics, Mammalian Phenotype annotations of single-gene genotypes

dysregulated shedding of the outermost layer of corneocytes, affecting the integrity and thickness of the stratum corneum; may result in xerotic and ichthyotic conditions

Identifier: MP:0009597
Synonyms: abnormal corneocyte desquamation; impaired corneocyte shedding
Parent terms: is a abnormal epidermis stratum corneum morphology

Genes whose perturbation gives this phenotype (6):
- Cers3 (ceramide synthase 3): Cers3<tm1.1Rsnd>/Cers3<tm1.1Rsnd> PMID:22038835
- exf (exfoliative): exf/exf PMID:131843
- Aloxe3 (arachidonate lipoxygenase 3): Aloxe3<tm1.2Krie>/Aloxe3<tm1.2Krie> PMID:22832496
- Abca12 (ATP-binding cassette, sub-family A member 12): Abca12<smsk>/Abca12<smsk> PMID:27551807
- St14 (suppression of tumorigenicity 14 (colon carcinoma)): St14<tm2Bug>/St14<tm2Bug> PMID:14638864; St14<tm1Bug>/St14<tm1Bug> PMID:14638864
- Pnpla1 (patatin-like phospholipase domain containing 1): Pnpla1<tm1.1Fpwr>/Pnpla1<tm1.1Fpwr> PMID:27751867; Pnpla1<tm1a(KOMP)Wtsi>/Pnpla1<tm1a(KOMP)Wtsi> PMID:28369476
